Set: Excessive tearing
Species: Homo sapiens
Database: Enrichr library DisGeNET
Set type: genes associated with a disease
Resource: https://www.disgenet.org

Genes (14):
- APP (amyloid beta precursor protein)
- COL17A1 (collagen type XVII alpha 1 chain)
- DKC1 (dyskerin pseudouridine synthase 1)
- IGSF3 (immunoglobulin superfamily member 3)
- IRX5 (iroquois homeobox 5)
- KRT12 (keratin 12)
- KRT3 (keratin 3)
- NHP2 (NHP2 ribonucleoprotein)
- NOP10 (NOP10 ribonucleoprotein)
- OVOL2 (ovo like zinc finger 2)
- PLG (plasminogen)
- SEMA4A (semaphorin 4A)
- TINF2 (TERF1 interacting nuclear factor 2)
- VSX1 (visual system homeobox 1)
